GO term: positive regulation of Wnt signaling pathway, calcium modulating pathway
Species: Homo sapiens
Database: Gene Ontology annotations
Description: Any process that activates or increases the frequency, rate or extent of the series of molecular signals initiated by binding of a Wnt protein to a receptor on the surface of the target cell where activated receptors leads to an increase in intracellular calcium and activation of protein kinase C (PKC).
Identifier: GO:0045813
Synonyms: positive regulation of frizzled-2 signaling pathway; positive regulation of frizzled-2 signalling pathway; positive regulation of Wnt receptor signaling pathway, calcium modulating pathway; positive regulation of Wnt-activated signaling pathway, calcium modulating pathway; up regulation of frizzled-2 signaling pathway; up-regulation of frizzled-2 signaling pathway
Parent terms: is a regulation of Wnt signaling pathway, calcium modulating pathway; is a positive regulation of non-canonical Wnt signaling pathway
Regulates: positively regulates Wnt signaling pathway, calcium modulating pathway
Aspect: biological process
Evidence codes: TAS traceable author statement

Genes annotated directly (1):
- DKK1 (dickkopf Wnt signaling pathway inhibitor 1): involved in, TAS PMID:23164821
